CLINT1 (Homo sapiens): relations recorded in MSigDB transcription factor motif sets

CLINT1 has its expression controlled by CEBPA; ELK1; ETS2; ETV7; FOXO4; GABPA; GABPB2; LEF1; NHLH1.